microRNA set: GO0006086 acetyl coa biosynthetic process from pyruvate
Species: Mus musculus
Database: miEAA, miRWalk GO mature

microRNAs (2):
- mmu-miR-181a-5p
- mmu-miR-26a-5p
